Organism: Homo sapiens
Source: Human Phenotype Ontology gene annotations

Genes with this phenotype in their diseases (2):
- FTCD (formimidoyltransferase cyclodeaminase): Formiminoglutamic aciduria (ORPHA:51208, frequent)
- MMADHC (metabolism of cobalamin associated D): Homocystinuria-megaloblastic anemia cblD type (OMIM:620952, 1/1)

Phenotype: Increased circulating folate concentration
The concentration of folic acid in the blood circulation is above the upper limit of normal.
Identifier: HP:0032164
Synonyms: Increased blood folate concentration; Increased circulating vitamin B9 concentration
Parent terms: is a Abnormal circulating folate concentration
